# WP407 Kit receptor signaling pathway

Organism: Mus musculus
Source: miEAA, miRWalk Pathways mature

microRNAs (39):
mmu-miR-132-3p, mmu-miR-106b-5p, mmu-miR-375-3p, mmu-miR-221-3p, mmu-miR-24-3p, mmu-mir-29a, mmu-miR-34b-5p, mmu-miR-126a-3p, mmu-miR-181a-5p, mmu-miR-1a-3p, mmu-miR-297a-5p, mmu-miR-324-3p, mmu-miR-93-5p, mmu-miR-466h-5p, mmu-miR-20a-5p, mmu-mir-132, mmu-let-7b-5p, mmu-miR-146a-5p, mmu-miR-9-5p, mmu-miR-222-3p, mmu-miR-106a-5p, mmu-miR-301b-3p, mmu-miR-19b-3p, mmu-miR-541-5p, mmu-miR-136-5p,
mmu-miR-758-3p, mmu-miR-425-5p, mmu-miR-362-5p, mmu-miR-149-5p, mmu-miR-15a-5p, mmu-miR-340-5p, mmu-miR-26a-5p, mmu-miR-101a-3p, mmu-miR-17-5p, mmu-miR-709, mmu-miR-494-3p, mmu-miR-30e-5p, mmu-miR-223-3p, mmu-miR-155-5p
